# L-glutamate catabolic process

Organism: Drosophila melanogaster
Source: Gene Ontology annotations
Aspect: biological process
Evidence codes: IBA biological aspect of ancestor; IMP mutant phenotype; ISS sequence or structural similarity

The chemical reactions and pathways resulting in the breakdown of L-glutamate.

Genes annotated directly (7):
- Gdh (Glutamate dehydrogenase): involved in, ISS; IBA
- Got1 (Glutamate oxaloacetate transaminase 1): involved in, ISS
- Gs2 (Glutamine synthetase 2): involved in, IMP PMID:11753421
- Got2 (Glutamate oxaloacetate transaminase 2): involved in, ISS
- bb8 (big bubble 8): involved in, IMP PMID:38020911; IBA
- Gad1 (Glutamic acid decarboxylase 1): involved in, IMP PMID:11753421
- Gs1 (Glutamine synthetase 1): involved in, ISS

Identifier: GO:0006538
Synonyms: glutamate breakdown; glutamate catabolism; glutamate degradation; glutamic acid catabolic process; glutamic acid catabolism
Parent terms: is a glutamate metabolic process; is a amino acid catabolic process; is a dicarboxylic acid catabolic process; is a proteinogenic amino acid catabolic process
